Organism: Mus musculus
Source: Gene Ontology annotations
Aspect: biological process
Evidence codes: IMP mutant phenotype; ISO sequence orthology

Genes annotated directly (1):
- Nlgn1 (neuroligin 1): involved in, IMP PMID:19628693; ISO

GO term: cytoskeletal matrix organization at active zone
The assembly and arrangement of cytomatrix proteins to form complexes in the cell cortex beneath the active zone, i.e. just beneath the presynaptic plasma membrane.
Identifier: GO:0048789
Synonyms: cytoskeletal matrix organisation at active zone
Parent terms: is a cortical cytoskeleton organization
